Disease: cerebellar hypoplasia
Species: Saccharomyces cerevisiae S288C
Database: Alliance of Genome Resources disease annotations
Description: A cerebellar disease that is characterized by a cerebellum that is smaller than usual or not completely developed.
Identifier: DOID:0070338
Synonyms: congenital cerebellar hypoplasia
Parent terms: is a cerebellar disease; is a Nervous System Malformations; is a Developmental Disabilities
Child terms with annotated genes: cerebellar hyplasia/atrophy, epilepsy, and global developmental delay (1); lissencephaly 7 with cerebellar hypoplasia (1)
Evidence codes: IEA electronic annotation

Associated genes (2):
- SEC5 (exocyst subunit SEC5): implicated via orthology, IEA based on EXOC2 (Hsa)
- STT4 (1-phosphatidylinositol 4-kinase STT4): implicated via orthology, IEA based on PI4KA (Hsa)

Further genes annotated to more specific terms (2):
- OXR1 (Oxr1p)
- PHO85 (cyclin-dependent serine/threonine-protein kinase PHO85)
